Hyperventilation
Homo sapiens, DisGeNET, all sources

UMLS: C0020578
Class: Finding

Score 0.3 or more (2):
AHR, VAV3

Score 0.1 to 0.3 (29):
BTD, CAMK2B, FBP1, GABRA1, GABRB3, GABRG2, HLCS, MECP2, MT-ATP6, MT-ND1, MT-ND2, MT-ND3, MT-ND4, MT-ND5, MT-ND6, MT-TK, MT-TL1, MT-TV, MT-TW, SLC2A1, CDKL5, TCF4, JRK, CACNA1H, NRXN1,
GABBR2, CIZ1, CNTNAP2, CPLANE1
